Organism: Nakaseomyces glabratus CBS 138
Source: Gene Ontology annotations
Aspect: biological process
Evidence codes: IEA electronic annotation

Genes annotated directly (1):
- CAGL0J08371g: acts upstream of or within, IEA

GO term: regulation of plasma membrane sterol distribution
Any process that modulates the proportions or spatial arrangement of sterols in the plasma membrane.
Identifier: GO:0097036
Parent terms: is a plasma membrane organization; is a regulation of membrane lipid distribution
